# positive regulation of IP-10 production

Organism: Canis lupus familiaris
Source: Gene Ontology annotations
Aspect: biological process
Evidence codes: IEA electronic annotation

Any process that activates or increases the frequency, rate, or extent of production of IP-10.

Genes annotated directly (2):
- DHX35 (DEAH-box helicase 35): involved in, IEA
- MAVS (mitochondrial antiviral signaling protein): involved in, IEA

Identifier: GO:0071660
Synonyms: positive regulation of chemokine (C-C motif) ligand 10 production; positive regulation of CXCL10 production
Parent terms: is a positive regulation of chemokine production; is a regulation of IP-10 production
Regulates: positively regulates IP-10 production
